Organism: Homo sapiens
Source: Probes & Drugs

Targets (72):
- ADORA3 (adenosine A3 receptor): biochemical pActivity 4.58
- ADRA1A (adrenoceptor alpha 1A): biochemical pActivity 6.0
- AKR1B1 (aldo-keto reductase family 1 member B): biochemical pActivity 4.39
- AKR1B10 (aldo-keto reductase family 1 member B10): biochemical pActivity 6.12; cellular pActivity 5.07
- AKR1C1 (aldo-keto reductase family 1 member C1): biochemical pActivity 5.8; cellular pActivity 5.58
- AKR1C2 (aldo-keto reductase family 1 member C2): biochemical pActivity 6.36; cellular pActivity 5.89
- AKR1C3 (aldo-keto reductase family 1 member C3): inhibitor; biochemical pActivity 6.39; cellular pActivity 6.38
- ANO1 (anoctamin 1): inhibitor
- AR (androgen receptor): inhibitor; biochemical pActivity 4.17
- CHRM1 (cholinergic receptor muscarinic 1): biochemical pActivity 6.27
- CHRM3 (cholinergic receptor muscarinic 3): biochemical pActivity 6.04
- CYP1A2 (cytochrome P450 family 1 subfamily A member 2): biochemical pActivity 5.4
- CYP2C9 (cytochrome P450 family 2 subfamily C member 9): biochemical pActivity 5.0
- DRD3 (dopamine receptor D3): biochemical pActivity 5.46
- FABP2 (fatty acid binding protein 2): biochemical pActivity 4.81
- FBXO3 (F-box protein 3): biochemical pActivity 4.8
- FTL (ferritin light chain): biochemical pActivity 4.4
- GJA1 (gap junction protein alpha 1): inhibitor
- GJA10 (gap junction protein alpha 10): inhibitor
- GJA3 (gap junction protein alpha 3): inhibitor
- GJA4 (gap junction protein alpha 4): inhibitor
- GJA5 (gap junction protein alpha 5): inhibitor
- GJA8 (gap junction protein alpha 8): inhibitor
- GJA9 (gap junction protein alpha 9): inhibitor
- GJB1 (gap junction protein beta 1): inhibitor
- GJB2 (gap junction protein beta 2): inhibitor
- GJB3 (gap junction protein beta 3): inhibitor
- GJB4 (gap junction protein beta 4): inhibitor
- GJB5 (gap junction protein beta 5): inhibitor
- GJB6 (gap junction protein beta 6): inhibitor
- GJB7 (gap junction protein beta 7): inhibitor
- GJC1 (gap junction protein gamma 1): inhibitor
- GJC2 (gap junction protein gamma 2): inhibitor
- GJC3 (gap junction protein gamma 3): inhibitor
- GJD2 (gap junction protein delta 2): inhibitor
- GJD3 (gap junction protein delta 3): inhibitor
- GJD4 (gap junction protein delta 4): inhibitor
- GJE1 (gap junction protein epsilon 1): inhibitor
- HIF1A (hypoxia inducible factor 1 subunit alpha): biochemical pActivity 5.15
- HPGD (15-hydroxyprostaglandin dehydrogenase): biochemical pActivity 4.55
- HRH1 (histamine receptor H1): biochemical pActivity 7.09
- HTR1A (5-hydroxytryptamine receptor 1A): cellular pActivity 4.82
- HTR2A (5-hydroxytryptamine receptor 2A): biochemical pActivity 7.11
- HTR2C (5-hydroxytryptamine receptor 2C): biochemical pActivity 5.34
- KCNK2 (potassium two pore domain channel subfamily K member 2): cellular pActivity 4.0
- KCNT2 (potassium sodium-activated channel subfamily T member 2): agonist; biochemical pActivity 8.85
- KMT2A (lysine methyltransferase 2A): biochemical pActivity 4.7
- LMNA (lamin A/C): biochemical pActivity 6.97
- MAPT (microtubule associated protein tau): biochemical pActivity 4.75
- MEN1 (menin 1): biochemical pActivity 4.7
- MPO (myeloperoxidase): biochemical pActivity 5.75
- NAPRT (nicotinate phosphoribosyltransferase): biochemical pActivity 11.0
- PANX1 (pannexin 1): inhibitor
- PANX2 (pannexin 2): inhibitor
- PANX3 (pannexin 3): inhibitor
- PKD2L1 (polycystin 2 like 1, transient receptor potential cation channel): blocker
- PPARA (peroxisome proliferator activated receptor alpha): activator
- PPARG (peroxisome proliferator activated receptor gamma): agonist
- PTGS1 (prostaglandin-endoperoxide synthase 1): inhibitor; biochemical pActivity 5.65
- PTGS2 (prostaglandin-endoperoxide synthase 2): inhibitor; biochemical pActivity 6.36; cellular pActivity 7.8
- RORC (RAR related orphan receptor C): biochemical pActivity 4.45
- TAS2R14 (taste 2 receptor member 14): agonist; biochemical pActivity 6.62; cellular pActivity 6.37
- TEAD2 (TEA domain transcription factor 2): biochemical pActivity 4.14; cellular pActivity 4.14
- TEAD4 (TEA domain transcription factor 4): cellular pActivity 4.14
- TRPA1 (transient receptor potential cation channel subfamily A member 1): activator; cellular pActivity 4.89
- TRPC5 (transient receptor potential cation channel subfamily C member 5): blocker
- TRPC6 (transient receptor potential cation channel subfamily C member 6): activator
- TRPM2 (transient receptor potential cation channel subfamily M member 2): antagonist; biochemical pActivity 4.16; cellular pActivity 4.16
- TRPM4 (transient receptor potential cation channel subfamily M member 4): antagonist; biochemical pActivity 5.6
- TRPM5 (transient receptor potential cation channel subfamily M member 5): blocker
- TSHR (thyroid stimulating hormone receptor): biochemical pActivity 6.7
- TTR (transthyretin): biochemical pActivity 6.53

Compound: FLUFENAMIC ACID
